phytanoyl-CoA dioxygenase activity
Homo sapiens, Gene Ontology annotations

Catalysis of the reaction: 2-oxoglutarate + O2 + phytanoyl-CoA = 2-hydroxyphytanoyl-CoA + CO2 + succinate.

Identifier: GO:0048244
Parent terms: is a 2-oxoglutarate-dependent dioxygenase activity
Aspect: molecular function
Evidence codes: EXP inferred from experiment; IBA biological aspect of ancestor; IDA direct assay; IEA electronic annotation

Genes annotated directly (1):
- PHYH (phytanoyl-CoA 2-hydroxylase): enables, IDA PMID:10744784; EXP PMID:10767344; IDA PMID:11555634; EXP PMID:12031666; 4 more
